Factor: NCOR2 (nuclear receptor corepressor 2) (part 1 of 4)
Species: Homo sapiens
Database: GTRD 20.06
Method: at least one ChIP-seq meta-cluster of the factor in the promoter, -1000 to +100 bp from the transcription start site

Bound genes (10352):
A2M-AS1, AAAS, AACS, AADACP1, AADAT, AAK1, AAMDC, AAR2, AARS2, AARSD1, AASDHPPT, ABALON, ABCA10, ABCA11P, ABCA17P, ABCA2, ABCA3, ABCA5, ABCB10, ABCB6, ABCB8, ABCB9, ABCC10, ABCC13, ABCC3,
ABCC5, ABCC5-AS1, ABCD3, ABCF1, ABCF2, ABCF3, ABHD10, ABHD11, ABHD12, ABHD13, ABHD14A, ABHD14A-ACY1, ABHD14B, ABHD15, ABHD16A, ABHD17B, ABHD17C, ABHD2, ABHD5, ABHD6, ABI1, ABLIM1, ABR, ABRAXAS1, ABTB1,
ABTB2, AC001226.1, AC002310.2, AC002310.4, AC002470.1, AC003991.1, AC004156.1, AC004160.1, AC004263.1, AC004771.3, AC004771.4, AC004803.1, AC004830.2, AC004870.2, AC004870.4, AC004918.4, AC005154.3, AC005225.2, AC005229.4, AC005332.1, AC005332.4, AC005381.1, AC005480.1, AC005482.1, AC005486.1,
AC005540.1, AC005550.1, AC005580.1, AC005606.2, AC005618.3, AC005696.1, AC005726.5, AC005786.2, AC005899.6, AC005908.2, AC005920.1, AC005921.2, AC006026.3, AC006116.6, AC006960.2, AC007029.1, AC007250.1, AC007370.1, AC007403.1, AC007556.1, AC007663.3, AC007663.4, AC007881.3, AC007950.2, AC008083.3,
AC008440.3, AC008494.3, AC008537.4, AC008572.1, AC008608.2, AC008655.2, AC008676.1, AC008686.1, AC008738.6, AC008763.1, AC008764.6, AC008875.1, AC008945.1, AC008972.1, AC009093.4, AC009118.2, AC009126.1, AC009133.2, AC009133.4, AC009154.2, AC009163.1, AC009163.7, AC009309.1, AC009478.1, AC009480.1,
AC009511.2, AC009522.1, AC009558.1, AC009570.1, AC009630.2, AC009743.1, AC009831.3, AC009961.1, AC009974.1, AC010186.3, AC010198.1, AC010201.1, AC010273.2, AC010280.1, AC010319.3, AC010327.5, AC010333.3, AC010335.1, AC010336.1, AC010336.2, AC010486.3, AC010504.1, AC010654.1, AC010735.2, AC010761.2,
AC010761.5, AC010761.6, AC010883.1, AC010973.2, AC010976.1, AC010997.3, AC011445.2, AC011450.1, AC011466.1, AC011468.5, AC011498.1, AC011510.1, AC011700.1, AC011731.1, AC012150.1, AC012313.7, AC012317.1, AC012358.3, AC012368.1, AC013394.1, AC013549.4, AC013564.1, AC013640.1, AC013726.1, AC015819.2,
AC015849.2, AC015908.4, AC015912.3, AC016027.1, AC016257.1, AC016405.1, AC016405.2, AC016717.1, AC016717.2, AC016735.1, AC016738.1, AC016773.1, AC016831.1, AC016876.3, AC017083.1, AC017104.1, AC018521.2, AC019131.1, AC019197.1, AC019254.1, AC019257.2, AC020659.2, AC020765.2, AC020891.1, AC020910.5,
AC020922.4, AC020978.4, AC020978.7, AC021016.3, AC021549.1, AC021979.1, AC022113.1, AC022164.1, AC022201.2, AC022596.2, AC022613.2, AC022784.6, AC024060.1, AC024267.6, AC024563.1, AC025031.3, AC025031.4, AC025265.2, AC025277.1, AC025465.3, AC025576.1, AC025766.1, AC025946.1, AC026124.2, AC026191.1,
AC026202.2, AC026471.1, AC026691.1, AC027449.1, AC027541.1, AC027644.3, AC034102.3, AC034102.4, AC040904.1, AC051619.8, AC051649.1, AC055811.1, AC062015.1, AC063943.1, AC064852.1, AC067750.1, AC067838.1, AC067930.1, AC068205.2, AC068418.1, AC068473.5, AC068620.2, AC068724.1, AC068726.1, AC068790.6,
AC068831.6, AC069079.1, AC069185.1, AC069213.1, AC069234.3, AC069234.4, AC069234.5, AC073062.1, AC073127.1, AC073263.2, AC073283.2, AC073316.1, AC073508.3, AC073530.1, AC073626.1, AC073655.2, AC074032.1, AC078846.1, AC078883.2, AC078929.1, AC079163.1, AC079305.1, AC079305.3, AC079385.2, AC079385.3,
AC083809.1, AC083843.2, AC083880.1, AC084018.1, AC084018.2, AC084262.1, AC084864.1, AC087239.1, AC087276.2, AC087280.2, AC087289.1, AC087289.5, AC087623.3, AC087672.1, AC087752.4, AC087897.2, AC090360.1, AC090607.5, AC090844.2, AC091212.1, AC091271.1, AC091544.5, AC091564.6, AC092068.1, AC092117.1,
AC092119.2, AC092120.1, AC092140.1, AC092574.2, AC092720.1, AC092794.1, AC092813.1, AC092828.1, AC092920.1, AC092944.1, AC093010.2, AC093248.1, AC093249.2, AC093484.4, AC093512.1, AC093523.1, AC093620.1, AC093788.1, AC096564.2, AC096586.2, AC096649.1, AC096920.1, AC096947.1, AC097372.1, AC097372.2,
AC097372.4, AC097461.1, AC097478.3, AC097534.1, AC097641.2, AC098798.1, AC098828.2, AC098934.4, AC099508.1, AC099541.1, AC099811.5, AC100763.1, AC100778.3, AC100793.2, AC100814.1, AC100835.1, AC103591.3, AC103702.1, AC103724.3, AC103809.1, AC104123.1, AC104534.1, AC104564.3, AC104564.4, AC104662.2,
AC104695.4, AC104794.4, AC104823.1, AC104964.2, AC105105.1, AC105935.1, AC106028.2, AC106028.5, AC106874.1, AC106895.1, AC107926.1, AC108134.2, AC108693.2, AC108863.2, AC109462.1, AC109809.1, AC110285.5, AC110769.2, AC111170.1, AC112220.2, AC113355.1, AC113398.2, AC114271.1, AC114488.3, AC114730.1,
AC114803.1, AC114956.3, AC115989.1, AC116003.3, AC117386.2, AC117394.2, AC118755.2, AC119427.1, AC119800.1, AC120024.1, AC120114.2, AC124067.4, AC124312.3, AC125613.1, AC126177.3, AC126696.1, AC127002.2, AC130343.2, AC130650.1, AC131235.3, AC131254.2, AC133550.3, AC133961.1, AC134349.1, AC134682.1,
AC134772.1, AC135048.3, AC135050.5, AC135178.4, AC135782.2, AC137590.2, AC137630.3, AC138057.1, AC138207.4, AC139149.1, AC139530.1, AC139887.1, AC142472.1, AC144450.1, AC145285.3, AC242426.2, AC242426.3, AC243571.2, AC243585.2, AC243967.3, AC245014.3, AC245052.1, AC254629.1, AC254633.1, ACAA1,
ACAA2, ACAD10, ACAD11, ACAD9, ACADM, ACADS, ACADSB, ACADVL, ACAP2, ACAT1, ACAT2, ACBD5, ACCS, ACE, ACER2, ACIN1, ACKR2, ACO1, ACO2, ACOT11, ACOT2, ACOT7, ACOT8, ACOX1, ACOX2,
ACOX3, ACP1, ACP3, ACP6, ACSBG1, ACSF2, ACSF3, ACSL1, ACSL3, ACSL6, ACSM1, ACSS2, ACSS3, ACTA2, ACTB, ACTG1, ACTN1, ACTN4, ACTR10, ACTR3, ACTR3B, ACTR6, ACVR1, ACVR1C, ACVR2A,
ACY1, ACY3, ACYP1, ACYP2, ADA2, ADAM17, ADAM19, ADAMTS15, ADAMTS7P4, ADAP1, ADAP2, ADAR, ADARB1, ADAT2, ADAT3, ADCK2, ADCK5, ADCY2, ADCY3, ADCY4, ADCY6, ADCY6-DT, ADCYAP1, ADD3, ADGRB2,
ADGRD1, ADGRE5, ADGRG1, ADGRG5, ADGRG6, ADGRL1-AS1, ADGRL3, ADGRV1, ADH1C, ADH4, ADH5, ADHFE1, ADIPOR1, ADIRF, ADISSP, ADK, ADM, ADM2, ADM5, ADNP, ADORA2A, ADPGK, ADPRHL1, ADPRS, ADSS2,
AEBP1, AF111167.1, AF127936.1, AF213884.3, AFAP1L2, AFDN, AFF1, AFF4, AFG1L, AFG2A, AFG2B, AFG3L2, AFMID, AFP, AFTPH, AGAP1, AGAP2-AS1, AGAP3, AGBL5, AGBL5-AS1, AGER, AGGF1, AGO2, AGO3, AGPAT1,
AGPAT3, AGPAT4, AGPAT5, AGR2, AGRN, AGTPBP1, AGTRAP, AGXT, AHCTF1, AHCY, AHCYL1, AHCYL2, AHI1, AHI1-DT, AHRR, AHSA1, AHSA2P, AIFM1, AIFM1P1, AIFM2, AIG1, AIMP1, AIP, AIRIM, AJUBA,
AK1, AK8, AKAP1, AKAP1-DT, AKAP10, AKAP11, AKAP13, AKAP2, AKAP7, AKAP8L, AKIP1, AKIRIN1, AKR1A1, AKR1C1, AKR7A2, AKT1S1, AKT2, AKTIP, AL008582.1, AL008718.2, AL020996.1, AL021878.2, AL022313.2, AL023806.1, AL031432.3,
AL031667.3, AL031687.1, AL033384.1, AL034548.1, AL035420.3, AL035701.1, AL049780.2, AL049794.2, AL049796.1, AL049840.5, AL050403.2, AL080276.2, AL109945.1, AL110505.1, AL117348.1, AL118556.1, AL121759.2, AL121761.1, AL121790.2, AL121845.4, AL132719.1, AL133268.3, AL133299.1, AL133320.2, AL133553.1,
AL135818.1, AL135923.1, AL137002.1, AL137060.3, AL137230.1, AL137796.1, AL137802.2, AL137856.1, AL138760.1, AL138762.1, AL138831.1, AL138831.2, AL138962.1, AL139099.4, AL139254.1, AL139286.2, AL139412.1, AL139424.1, AL157813.1, AL157904.1, AL158163.1, AL158163.2, AL158832.1, AL158834.1, AL160291.1,
AL160413.1, AL161729.2, AL161756.1, AL161937.1, AL161938.1, AL162171.1, AL162171.3, AL162231.2, AL162253.1, AL162311.3, AL162400.2, AL162426.1, AL352984.1, AL353615.1, AL353708.3, AL353801.1, AL353801.3, AL353803.4, AL355001.2, AL355076.2, AL355112.1, AL355297.2, AL355297.3, AL355300.1, AL355310.3,
AL355581.1, AL356124.2, AL356488.2, AL356859.1, AL356966.1, AL357033.3, AL357078.1, AL357314.1, AL358072.1, AL358333.3, AL358790.1, AL359232.1, AL359382.1, AL359710.1, AL359711.2, AL359745.1, AL359792.1, AL360012.1, AL360268.1, AL360270.3, AL365295.1, AL365356.1, AL365356.4, AL365436.2, AL390066.1,
AL390294.1, AL391095.3, AL391421.1, AL392046.1, AL442128.2, AL445223.1, AL445649.1, AL449266.1, AL450344.1, AL450345.1, AL450990.1, AL450992.1, AL451085.1, AL513321.2, AL513348.1, AL513412.1, AL583722.3, AL589745.2, AL590714.1, AL596094.1, AL627171.1, AL645941.1, AL662844.4, AL663074.1, AL691403.2,
AL691515.1, AL731537.2, AL731568.1, AL731577.2, AL732292.2, AL807757.1, ALAS1, ALB, ALDH18A1, ALDH1A2, ALDH1A3-AS1, ALDH3A2, ALDH3B1, ALDH3B2, ALDH5A1, ALDH7A1, ALDOA, ALG10B, ALG11, ALG12, ALG14, ALG2, ALG3, ALG5, ALG8,
ALG9, ALKBH1, ALKBH2, ALKBH3, ALKBH4, ALKBH5, ALOXE3, ALPI, ALPK1, ALPK2-AS1, ALS2, ALS2CL, ALYREF, AMACR, AMDHD1, AMH, AMHR2, AMIGO2, AMN1, AMN1-AS1, AMOT, AMOTL2, AMPD2, AMPH, AMY2A,
AMY2B, AMZ2, AMZ2P1, ANAPC1, ANAPC11, ANAPC13, ANAPC2, ANAPC4, ANAPC5, ANAPC7, ANG, ANGEL1, ANK3, ANKFN1, ANKHD1-EIF4EBP3, ANKIB1, ANKMY2, ANKRA2, ANKRD10, ANKRD11, ANKRD11P1, ANKRD12, ANKRD13B, ANKRD13D, ANKRD17,
ANKRD17-DT, ANKRD23, ANKRD24, ANKRD26, ANKRD28, ANKRD31, ANKRD34A, ANKRD36B, ANKRD36C, ANKRD37, ANKRD39, ANKRD40, ANKRD40CL, ANKRD46, ANKRD49P2, ANKRD52, ANKRD54, ANKS4B, ANKUB1, ANO1, ANO10, ANO4, ANO6, ANO9, ANP32B,
ANP32BP1, ANPEP, ANTKMT, ANTXR2, ANXA1, ANXA10, ANXA11, ANXA2, ANXA2R, ANXA3, ANXA4, ANXA5, ANXA7, AOAH, AOC3, AOPEP, AOX1, AP000350.5, AP000426.1, AP000431.2, AP000640.1, AP000769.2, AP000879.1, AP001021.2, AP001062.2,
AP001107.3, AP001160.3, AP001180.2, AP001189.4, AP001189.5, AP001266.2, AP001267.2, AP001330.4, AP001341.1, AP001412.1, AP001437.1, AP001619.1, AP001625.2, AP001978.1, AP002358.1, AP003068.1, AP003119.1, AP003174.1, AP003419.3, AP005329.3, AP005432.2, AP005482.2, AP006621.1, AP1AR, AP1B1,
AP1G1, AP1G2, AP1M1, AP1M2, AP1S1, AP1S3, AP2B1, AP3B1, AP3B2, AP3M2, AP3S2, AP4B1, AP4E1, AP4M1, AP4S1, AP5M1, AP5S1, APAF1, APBA2, APBA3, APBB1IP, APBB2, APC, APCDD1L-DT, APEX1,
APEX2, API5, APIP, APLF, APMAP, APOBEC3B, APOBR, APOE, APOL3, APOLD1, APOO, APP, APP-DT, APTX, AQP1, AQP4-AS1, AQP6, AQP7, AQR, ARAP1, ARAP2-AS1, ARB2A, AREG, ARF1, ARF3,
ARF4, ARF5, ARF6, ARFGAP2, ARFGEF1, ARFGEF1-DT, ARFGEF2, ARFIP1, ARFRP1, ARGLU1, ARHGAP11A, ARHGAP11B-DT, ARHGAP12, ARHGAP15, ARHGAP17, ARHGAP19, ARHGAP21, ARHGAP24, ARHGAP25, ARHGAP26, ARHGAP26-AS1, ARHGAP27, ARHGAP31-AS1, ARHGAP32, ARHGAP4,
ARHGAP42, ARHGAP44, ARHGAP45, ARHGAP6, ARHGDIA, ARHGDIB, ARHGDIG, ARHGEF1, ARHGEF12, ARHGEF16, ARHGEF17, ARHGEF19, ARHGEF2, ARHGEF26-AS1, ARHGEF37, ARHGEF38, ARHGEF38-IT1, ARHGEF39, ARHGEF4, ARHGEF7, ARID1A, ARID1B, ARID2, ARID4A, ARID4B,
ARID5A, ARIH1, ARIH2OS, ARK2C, ARL1, ARL14EP, ARL14EPP1, ARL16, ARL2, ARL2-SNX15, ARL3, ARL4A, ARL4C, ARL5A, ARL5B, ARL6, ARL6IP1, ARL6IP4, ARL6IP6, ARL8A, ARL8B, ARMC2, ARMC5, ARMC6, ARMC8,
ARMCX3, ARMCX4, ARMH1, ARMH4, ARNT, ARPC1A, ARPC2, ARPC3, ARPC4, ARPC4-TTLL3, ARPC5, ARPC5L, ARPIN, ARPIN-AP3S2, ARPP19, ARPP21-AS1, ARRB1, ARRB2, ARRDC1, ARRDC1-AS1, ARRDC2, ARRDC3, ARSG, ART4, ARV1,
ASAH1, ASB10, ASB8, ASCC1, ASCC2, ASCC3, ASCL2, ASCL5, ASF1B, ASH1L, ASH2L, ASIC2, ASNS, ASNSD1, ASPG, ASPH, ASPHD1, ASPM, ASPSCR1, ASS1, ASS1P2, ASTE1, ASTILCS, ASXL1, ASXL2,
ASXL3, ATAD1, ATAD2, ATAD2B, ATAD3A, ATAD5, ATCAY, ATE1, ATF3, ATF5, ATF6, ATF7, ATF7-NPFF, ATF7IP, ATG10, ATG101, ATG13, ATG14, ATG16L2, ATG2A, ATG2B, ATG3, ATG4B, ATG4D, ATG7,
ATG9B, ATL2, ATL3, ATM, ATMIN, ATN1, ATOSA, ATOSB, ATP10B, ATP11B, ATP11C, ATP13A2, ATP13A4, ATP1A1-AS1, ATP1B1, ATP1B3, ATP23, ATP2A2, ATP2B1, ATP2C1, ATP5F1B, ATP5F1C, ATP5F1D, ATP5F1E, ATP5IF1,
ATP5MC1, ATP5MC2, ATP5ME, ATP5MJ, ATP5PB, ATP5PD, ATP5PF, ATP5PO, ATP6AP1, ATP6AP1-DT, ATP6V0A1, ATP6V0D1, ATP6V0D1-DT, ATP6V0E1, ATP6V0E2, ATP6V0E2-AS1, ATP6V1A, ATP6V1B2, ATP6V1C1, ATP6V1D, ATP6V1F, ATP6V1G1, ATP6V1G2, ATP6V1G2-DDX39B, ATP6V1H,
ATP7A, ATP7B, ATP8A1, ATP8B1, ATP8B1-AS1, ATP8B3, ATP9A, ATP9B, ATPAF1, ATPAF2, ATPSCKMT, ATR, ATRNL1, ATXN10, ATXN1L, ATXN2, ATXN2-AS, ATXN2L, ATXN3, ATXN7, ATXN7L1, AUH, AUP1, AURKA, AURKAIP1,
AURKB, AVPI1, AXIN2, AXL, AZGP1, AZIN1, B3GALNT2, B3GALT2, B3GALT4, B3GALT6, B3GALT9, B3GNT2, B3GNT3, B4GALT1, B4GALT2, B4GAT1, B4GAT1-DT, B9D1, BABAM2, BACC1, BACE1-AS, BACH2, BAD, BAG1, BAG3,
BAG4, BAG6, BAHCC1, BAIAP2L2, BANK1, BANP, BAP1, BARD1, BARX2, BASP1, BATF, BATF2, BAZ1A-AS1, BAZ1B, BAZ2A, BAZ2B, BAZ2B-AS1, BBC3, BBIP1, BBLN, BBOX1, BBS2, BBS4, BBS9, BBX,
BCAR1, BCAR3, BCAS3, BCAS4, BCAT1, BCCIP, BCL10, BCL2, BCL2A1, BCL2L1, BCL2L11, BCL2L12, BCL2L13, BCL2L14, BCL2L15, BCL2L2, BCL2L2-PABPN1, BCL3, BCL6, BCL7B, BCL9, BCL9L, BCLAF1, BCO2, BCS1L,
BDH2, BDKRB1, BDKRB2, BDP1, BEGAIN, BEST3, BET1L, BFAR, BFSP1, BHLHE40, BHLHE40-AS1, BHMT, BICD1, BICDL1, BICRAL, BIN1, BIN2, BIRC2, BIRC3, BIRC6, BIVM, BKGD, BLCAP, BLMH, BLOC1S1,
BLOC1S4, BLOC1S5, BLOC1S5-TXNDC5, BLTP3A, BLTP3B-DT, BMERB1, BMF, BMP1, BMP2K, BMP4, BMPR1A, BNIP2, BNIP3P39, BNIPL, BOLA1, BOLA3, BOLA3-DT, BOP1, BORA, BORCS5, BORCS7, BPGM, BPHL, BPI, BPTF,
BRAP, BRCA1, BRCA2, BRCC3P1, BRD10, BRD2, BRD3, BRD4, BRD8, BRD9, BRI3, BRI3BP, BRINP3, BRINP3-DT, BRIX1, BRK1, BRMS1, BRPF1, BRPF3, BSCL2, BSDC1, BSG, BTBD1, BTBD10, BTBD18,
BTBD19, BTBD3, BTBD7, BTF3L4, BTG1, BTG3, BTN2A2, BTNL8, BTRC, BUB1, BUB3, BUD13, BUD13-DT, BX284668.6, BX323046.1, BX927359.1, BYSL, BZW1, BZW2, C10orf143, C10orf88, C10orf88B, C11orf24, C11orf58, C11orf68,
C11orf71, C11orf91, C11orf98, C11orf98P3, C12orf43, C12orf57, C12orf60, C12orf75-AS1, C12orf76, C13orf46, C14orf119, C14orf93, C15orf61, C15orf62, C16orf54, C16orf86, C16orf95, C16orf95-DT, C17orf67, C17orf75, C18orf32, C19orf12, C19orf25, C19orf47, C19orf48P,
C19orf53, C1GALT1, C1orf105, C1orf122, C1orf159, C1orf174, C1orf21, C1orf210, C1orf216, C1orf220, C1orf226, C1orf35, C1orf50, C1orf52, C1orf53, C1orf56, C1QBP, C1QL3, C1QTNF9, C1RL, C2, C20orf144, C21orf58, C22orf23, C22orf46P,
C2CD2, C2CD2L, C2CD4A, C2CD4C, C2CD5, C2orf42, C2orf48, C2orf69, C2orf80, C2orf92, C3orf38, C3orf52, C3orf86P, C4orf33, C4orf36, C4orf46, C5orf24, C5orf34, C5orf52, C6orf136, C6orf141, C6orf47, C6orf58, C6orf62, C6orf89,
C7, C7orf25, C8G, C8orf33, C8orf44, C8orf58, C8orf74, C9orf152, C9orf72, C9orf78, C9orf85, CA12, CA13, CA2, CAB39L, CABIN1, CACFD1, CACHD1, CACNA1A, CACNA1C-IT2, CACNA1D, CACNA2D1, CACNA2D4, CACNB1, CACNB2,
CACTIN, CACUL1, CACYBP, CADM1, CADM4, CADPS, CAGE1, CALB1, CALB2, CALCA, CALCB, CALCOCO1, CALCRL, CALD1, CALHM2, CALM1, CALM2, CALML4, CALR, CAMK2D, CAMK2G, CAMK4, CAMKK1, CAMKK2, CAMP,
CAMSAP1, CAMSAP2, CAMTA2, CANT1, CANX, CAP1, CAP1P2, CAPG, CAPN1, CAPN1-AS1, CAPN10, CAPN11, CAPN7, CAPN8, CAPNS1, CAPRIN1, CAPRIN2, CAPS2, CAPZA1, CAPZB, CARD10, CARD8, CARF, CARHSP1, CARMIL2,
CARMIL3, CARNMT1, CARS1, CARS2, CASC3, CASD1, CASK, CASKIN2, CASP3, CASP4, CASP6, CASP7, CASP8, CASP9, CAST, CASTOR1, CASZ1, CAT, CATIP-AS1, CATSPERD, CAV2, CAV2-DT, CBFA2T2, CBFB, CBL,
CBLB, CBLIF, CBLL1, CBLL1-AS1, CBLN3, CBR3-AS1, CBR4, CBX3, CBX3P2, CBX5, CBX7, CBX8, CBY1, CCAR1, CCAR2, CCDC102B, CCDC106, CCDC107, CCDC117, CCDC12, CCDC121, CCDC127, CCDC136, CCDC137, CCDC142,
CCDC146, CCDC149, CCDC15, CCDC150, CCDC157, CCDC159, CCDC162P, CCDC163, CCDC167, CCDC171, CCDC174, CCDC175, CCDC180, CCDC183, CCDC183-AS1, CCDC186, CCDC196, CCDC24, CCDC28A, CCDC28A-AS1, CCDC28B, CCDC30, CCDC33, CCDC34, CCDC38,
CCDC40, CCDC43, CCDC47, CCDC57, CCDC59, CCDC6, CCDC66, CCDC68, CCDC69, CCDC7, CCDC71, CCDC77, CCDC80, CCDC82, CCDC85C, CCDC88A, CCDC88B, CCDC9, CCDC90B, CCDC92, CCDC97, CCDC9B, CCER1, CCHCR1, CCL18,
CCL3, CCL3L3, CCL4, CCL5, CCM2, CCN5, CCNB1, CCNB2, CCND1, CCND3, CCNDBP1, CCNE2, CCNG2, CCNH, CCNI, CCNI2, CCNJ, CCNJL, CCNL1, CCNQ, CCPG1, CCR5AS, CCR6, CCRL2, CCSER1,
CCSER2, CCT3, CCT5, CCT6A, CCT6P3, CCT7, CCT8, CD151, CD163, CD163L1, CD164, CD180, CD19, CD1D, CD1E, CD22, CD27-AS1, CD274, CD28, CD2BP2, CD300A, CD37, CD46, CD48, CD53,
CD55, CD63, CD63-AS1, CD68, CD69, CD7, CD72, CD79A, CD79B, CD81, CD82, CD8A, CD9, CDC123, CDC14A, CDC14B, CDC16, CDC20, CDC20-DT, CDC25B, CDC25C, CDC26, CDC27, CDC37, CDC40,
CDC42BPB, CDC42BPG, CDC42EP4, CDC42EP5, CDC42SE1, CDC42SE2, CDC50A, CDC50B, CDC7, CDC73, CDCA2, CDCA3, CDCA4, CDCA5, CDCA7L, CDCA7P2, CDCA8, CDCP2, CDH1, CDH11, CDH17, CDHR3, CDHR5, CDIP1, CDIPT,
CDIPTOSP, CDK1, CDK10, CDK11A, CDK14, CDK18, CDK19, CDK4, CDK5, CDK5R1, CDK5RAP1, CDK5RAP2, CDK5RAP3, CDK6, CDK6-AS1, CDK8, CDK8P1, CDK9, CDKL1, CDKL3, CDKN1A, CDKN1B, CDKN2AIP, CDKN2C, CDKN2D,
CDKN3, CDNF, CDON, CDPF1, CDR2, CDR2-DT, CDS1, CDS2, CDSN, CDT1, CDV3, CDX1, CDX2, CDYL, CDYL-AS1, CEACAM16-AS1, CEBPA, CEBPA-DT, CEBPB-AS1, CEBPG, CECR2, CELF1, CEMIP, CEMIP2, CEMP1,
CENATAC, CENPA, CENPC, CENPE, CENPF, CENPH, CENPI, CENPK, CENPO, CENPP, CENPS, CENPS-CORT, CENPT, CENPU, CEP112, CEP120, CEP126, CEP128, CEP131, CEP135, CEP152, CEP170B, CEP19, CEP192, CEP20,
CEP250, CEP290, CEP295, CEP41, CEP43, CEP44, CEP57, CEP57L1, CEP63, CEP76, CEP78, CEP85, CEP95, CEP97, CEPT1, CERS2, CES2, CES3, CES4A, CETN2, CFAP119, CFAP184, CFAP20, CFAP210, CFAP251,
CFAP298, CFAP298-TCP10L, CFAP410, CFAP52, CFAP68, CFAP70, CFAP73, CFAP74, CFAP96, CFAP97, CFAP97D2, CFAP99, CFB, CFDP1, CFH, CFL1, CFL1P1, CFL2, CFLAR, CFLAR-AS1, CFTR, CGGBP1, CGN, CHAF1B, CHAMP1,
CHCHD1, CHCHD10, CHCHD4, CHCHD5, CHD1, CHD2, CHD3, CHD4, CHD6, CHD7, CHD8, CHD9, CHD9NB, CHDH, CHEK1, CHEK2, CHERP, CHFR, CHID1, CHKB, CHKB-CPT1B, CHKB-DT, CHML, CHMP1B, CHMP2A,
CHMP2B, CHMP3, CHMP3-AS1, CHMP4A, CHMP4B, CHMP5, CHMP7, CHORDC1, CHP1, CHRAC1, CHRNA1, CHRNA9, CHRNB1, CHST7, CHTF18, CHTF8, CHTOP, CHURC1-FNTB, CIAO1, CIAO2B, CIAO3, CIAPIN1, CIBAR1, CIC, CIDEB,
CIDECP1, CIITA, CILK1, CIMIP5, CINP, CIP2A, CIPC, CIRBP, CISD1, CISD2, CITED2, CIZ1, CKAP2L, CKAP5, CKLF, CKLF-CMTM1, CKMT2-AS1, CKS1B, CKS2, CLASP1, CLCA2, CLCC1, CLCF1, CLCN1, CLCN2,
CLCN3, CLCN6, CLDN1, CLDN12, CLDN16, CLDN17, CLDN18, CLDN19, CLDN23, CLDN4, CLDN7, CLEC16A, CLEC17A, CLEC2B, CLEC7A, CLHC1, CLIC1, CLIC4, CLIC5, CLIP1, CLIP2, CLK3, CLN3, CLN5, CLN6,
CLN8, CLN8-AS1, CLNK, CLNS1A, CLOCK, CLP1, CLPB, CLPSL1, CLPTM1L, CLSPN, CLSTN1, CLTA, CLTB, CLTC, CLUH, CLUHP3, CLYBL, CMAHP, CMC2, CMC4, CMIP, CMPK2, CMTM6, CMTM7, CMTM8,
CMTR2, CNBP, CNDP2, CNEP1R1, CNGA4, CNKSR3, CNNM1, CNNM3, CNNM4, CNOT1, CNOT10, CNOT11, CNOT12, CNOT2, CNOT4, CNOT4P1, CNOT6, CNOT7, CNOT8, CNOT9, CNPPD1, CNR2, CNTD1, CNTN1, CNTRL,
CNTROB, COA1, COA5, COA6, COA6-AS1, COA7, COASY, COBLL1, COCH, COG2, COG3, COG4, COG8, COIL, COL11A2P1, COL16A1, COL18A1, COL19A1, COL20A1, COL21A1, COL4A2, COL6A4P1, COL9A1, COL9A2, COLQ,
COMMD1, COMMD10, COMMD3, COMMD5, COMMD6, COMT, COMTD1, COP1, COPA, COPB1, COPB2, COPB2-DT, COPE, COPG1, COPS2, COPS3, COPS4, COPS6, COPS7B, COPS9, COQ10A, COQ4, COQ5, COQ6, COQ8B,
COQ9, CORO1A, CORO1C, CORO2A, CORO2B, CORO7, CORO7-PAM16, COSMOC, COX10, COX10-DT, COX14, COX15, COX17, COX18, COX20, COX4I1, COX5A, COX6A1P7, COX6C, COX6CP7, COX7A2, COX7A2L, COX7C, COX7CP3, COXFA4,
COXFA4L3, CPA2, CPAP, CPD, CPEB2, CPEB2-DT, CPEB3, CPEB4, CPLANE2, CPLX2, CPN1, CPNE1, CPNE2, CPNE4, CPNE5, CPNE7, CPNE8, CPOX, CPS1, CPSF2, CPSF3, CPSF4, CPSF4L, CPSF6, CPSF7,
CPT1A, CPT1C, CPT2, CPTP, CPVL, CRACD, CRACDL, CRACR2A, CRACR2B, CRAT, CRB3, CRBN, CRCP, CREB1, CREB3, CREB3L1, CREB3L4, CREB5, CREBBP, CREBL2, CREBRF, CRELD1, CRELD2, CREM, CRIP3,
CRIPTO, CRK, CRKL, CRLS1, CROCC2, CROCCP2, CRTAP, CRTC1, CRY1, CRYBA2, CRYBB2, CRYBG1, CRYBG2, CRYBG3, CRYGC, CRYL1, CRYZ, CRYZL1, CS, CSDE1, CSE1L-DT, CSF1R, CSGALNACT2, CSK, CSKMT,
CSN1S1, CSNK1A1, CSNK1D, CSNK1E, CSNK1G1, CSNK1G2, CSNK2A2, CSNK2B, CSRNP1, CSRP1, CSRP1-AS1, CSRP2, CST9, CSTB, CSTF1, CSTF2, CSTF2T, CTBP1, CTBP2, CTDNEP1, CTDP1, CTDP1-DT, CTDSP1, CTDSP2, CTDSPL,
CTDSPL2, CTNNA1, CTNNA1-AS1, CTNNB1, CTNNBIP1, CTNNBL1, CTNND1, CTR9, CTRL, CTSA, CTSB, CTSC, CTSH, CTSV, CTSZ, CTTNBP2, CTU2, CUEDC1, CUL1, CUL3, CUL4B, CUL5, CUTALP, CUTC, CUX1,
CWC15, CWC22, CWC25, CWH43, CXCL2, CXCL8, CXCR5, CXorf38, CXXC1, CXXC5, CYB561, CYB561A3, CYB561D1, CYB561D2, CYB5A, CYB5B, CYB5D1, CYB5D2, CYBA, CYBC1, CYC1, CYCS, CYCSP52, CYFIP1, CYLD,
CYLD-AS1, CYP1A1, CYP1B1, CYP20A1, CYP26A1, CYP2B6, CYP2B7P, CYP2C8, CYP2J2, CYP2R1, CYP2S1, CYP3A5, CYP3A7, CYP4B1, CYP4F12, CYP4F2, CYP4F3, CYP4V2, CYREN, CYRIB, CYS1, CYSLTR2, CYSRT1, CYTH1, CYTIP,
DAAM1, DAB1, DAB2IP, DACT3-AS1, DAD1, DAGLA, DAGLB, DALRD3, DAPK2, DAPP1, DARS1, DARS1-AS1, DAXX, DAZAP2, DAZL, DBF4, DBF4B, DBIL5P, DBNDD1, DBNL, DBP, DCAF1, DCAF11, DCAF12, DCAF13,
DCAF13P1, DCAF16, DCAF17, DCAF4, DCAF6, DCAF8, DCAKD, DCBLD2, DCC, DCDC1, DCDC2, DCDC2B, DCK, DCLK1, DCLK2, DCLK3, DCLRE1A, DCLRE1B, DCLRE1C, DCP1A, DCP2, DCPH1, DCTD, DCTN4, DCTN6,
DCTN6-DT, DCTPP1, DCUN1D2, DCUN1D4, DCUN1D5, DDAH2, DDB1, DDB2, DDC, DDC-AS1, DDHD2, DDI2, DDIAS, DDIT4, DDR1, DDX1, DDX18, DDX19A, DDX19A-DT, DDX23, DDX25, DDX31, DDX39A, DDX39B, DDX39B-AS1,
DDX3X, DDX41, DDX42, DDX46, DDX49, DDX5, DDX50, DDX51, DDX52, DDX54, DDX59, DDX60, DEAF1, DECR1, DECR2, DEDD, DEDD2, DEF8, DEFA11P, DEGS1, DEGS2, DEK, DELE1, DELEC1, DENND10,
DENND1B, DENND2A, DENND2B, DENND3, DENND3-AS1, DENND4A, DENND4B, DENND4C, DENND5B-AS1, DEPDC1B, DEPDC5, DERA, DERL1, DESI2, DET1, DEXI, DGAT1, DGAT2, DGAT2-DT, DGCR6L, DGCR8, DGKA, DGKD, DGKH, DGKQ,
DGKZ, DGLUCY, DHCR7, DHCR7-DT, DHDDS, DHDH, DHFR, DHFR2, DHODH, DHRS1, DHRS12, DHRS13, DHRS4-AS1, DHRS4L1, DHRS4L2, DHRS7, DHX29, DHX30, DHX33, DHX57, DHX58, DHX8, DHX9, DIAPH1, DIAPH1-AS1,
DIAPH3-AS1, DIDO1, DIMT1, DIP2C, DIPK2A, DIPK2B, DIS3, DIS3L2, DISC1, DISP2, DISP3, DKK1, DKKL1, DLAT, DLEU1-AS1, DLEU2, DLG1, DLG2, DLG3, DLG4, DLGAP2, DLGAP4, DLGAP5, DLK2, DLL1,
DLL4, DMAC2, DMAP1, DMD, DMPK, DMTF1, DMTF1-AS1, DMTN, DMXL1, DNA2, DNAAF1, DNAAF10, DNAAF19, DNAAF2, DNAAF4, DNAAF4-CCPG1, DNAAF9, DNAH11, DNAH3, DNAH5, DNAH7, DNAH8, DNAH9, DNAI1, DNAI4,
DNAI7, DNAJA1, DNAJA1P1, DNAJA2, DNAJA2-DT, DNAJA3, DNAJB1, DNAJB12, DNAJB14, DNAJB2, DNAJB4, DNAJB5, DNAJB5-DT, DNAJB9, DNAJC1, DNAJC10, DNAJC11, DNAJC13, DNAJC14, DNAJC16, DNAJC21, DNAJC25, DNAJC25-GNG10, DNAJC27, DNAJC27-AS1,
DNAJC5, DNAJC6, DNAJC7, DNAJC9, DNAJC9-AS1, DNASE1, DND1, DNM1, DNM1L, DNM2, DNM3, DNMBP, DNMT1, DNPEP, DNPH1, DOC2A, DOCK1, DOCK10, DOCK2, DOCK5, DOCK7, DOCK7-DT, DOCK8, DOK1, DOK4,
DONSON, DOT1L, DPAGT1, DPCD, DPEP2, DPF2, DPF3, DPH2, DPH3, DPH5, DPH5-DT, DPH6, DPH6-DT, DPH7, DPM2, DPM3, DPP7, DPP8, DPP9, DPY19L4, DPY30, DPYSL2, DRAM1, DRAM2, DRAP1,
DRC10, DRC11, DRC3, DRC9, DRG1, DSC2, DSCC1, DSE, DSEL-AS1, DSG2, DSG2-AS1, DSN1, DSP, DSP-AS1, DST, DSTN, DSTNP3, DSTYK, DTD1, DTD2, DTNBP1, DTWD1, DTWD2, DTX3L, DTYMK,
DUOX1, DUS1L, DUS2, DUS3L, DUS4L, DUSP1, DUSP10, DUSP11, DUSP14, DUSP15, DUSP16, DUSP21, DUSP22, DUSP23, DUSP28, DUSP3, DUSP4, DUSP5, DUSP6, DUSP8, DUT, DVL2, DXO, DYNC2I1, DYNLL1,
DYNLRB2, DYNLT2, DYNLT2B, DYNLT4, DYRK1A, DYRK1B, DYRK2, DYRK3, DYRK4, DZIP3, E2F1, E2F2, E2F3, E2F5, E2F6, E2F8, E4F1, EARS2, EBAG9, EBNA1BP2, ECD, ECE1, ECE2, ECH1, ECHDC1,
ECHDC2, ECHS1, ECI1, ECI2, ECPAS, ECT2, EDDM13, EDEM1, EED, EEF1A1, EEF1A1P23, EEF1A1P36, EEF1AKMT1, EEF1AKMT2, EEF1AKMT3, EEF1B2, EEF1D, EEF1DP6, EEF1E1, EEPD1, EFCAB14, EFCAB5, EFHB, EFHC1, EFL1,
EFNA1, EFNA5, EFTUD2, EGF, EGFLAM-AS2, EGLN2, EGR1, EGR2, EHBP1L1, EHD1, EHF, EHMT1, EI24, EID2B, EIF1, EIF1B, EIF2A, EIF2AK1, EIF2AK2, EIF2B4, EIF2B5, EIF2D, EIF2S1, EIF2S2, EIF2S3,
EIF3A, EIF3B, EIF3D, EIF3E, EIF3G, EIF3H, EIF3J, EIF3J-DT, EIF3K, EIF3M, EIF4A1, EIF4B, EIF4E, EIF4ENIF1, EIF4G1, EIF4G2, EIF4H, EIF5, EIF5A2, EIF5B, EIPR1, ELAC2, ELAPOR2, ELF1, ELF2,
ELF4, ELFN1-AS1, ELK1, ELK4, ELL3, ELMO1, ELMO3, ELMOD3, ELOA, ELOA-AS1, ELOB, ELOF1, ELOVL1, ELOVL2-AS1, ELOVL6, ELP3, ELP5, ELP6, EMC1, EMC10, EMC2, EMC3, EMC4, EMC6, EMC7,
EMC8, EMCN, EML1, EML4, EML4-AS1, EML5, EML6, EN1, ENAM, ENC1, ENDOG, ENDOV, ENGASE, ENKD1, ENKUR, ENO1, ENO1-AS1, ENO3, ENO4, ENOPH1, ENPP2, ENPP3, ENPP4, ENPP5, ENSAP1,
ENSG00000004866, ENSG00000100101, ENSG00000111671, ENSG00000111850, ENSG00000115239, ENSG00000116957, ENSG00000119812, ENSG00000120341, ENSG00000120709, ENSG00000124224, ENSG00000124593, ENSG00000126861, ENSG00000133961, ENSG00000137843, ENSG00000139323, ENSG00000140650, ENSG00000141979, ENSG00000142539, ENSG00000145391, ENSG00000145979, ENSG00000146147, ENSG00000148362, ENSG00000151611, ENSG00000154874, ENSG00000156273
